Relations of Homo sapiens NLRP5 in curated interaction databases, through Pathway Commons

NLRP5 interacts with AURKB (BioGRID) [PMID 31586073]; BAG2 (IntAct/BioGRID) [PMID 26496610]; BECN1 (IntAct/BioGRID) [PMID 26496610]; CIT (BioGRID) [PMID 31586073]; DECR1 (IntAct/BioGRID) [PMID 26496610]; ECT2 (BioGRID) [PMID 31586073]; KHDC3L (IntAct) [PMID 25542835]; LRRC1 (IntAct/BioGRID) [PMID 26496610]; MATR3 (IntAct/BioGRID) [PMID 26496610]; MEPCE (BioGRID) [PMID 29845934]; NLRP2 (IntAct/BioGRID) [PMID 26496610]; NLRP3 (IntAct/BioGRID) [PMID 26496610]; NLRP7 (IntAct) [PMID 37148315]; OOEP (IntAct) [PMID 25542835]; STIP1 (IntAct/BioGRID) [PMID 26496610]; TLE6 (IntAct) [PMID 25542835]; TXNDC17 (BioGRID) [PMID 26344197]; ZRANB1 (BioGRID) [PMID 35944360].
NLRP5 is in a complex with KHDC3L (IntAct/CORUM) [PMID 14681455, 25542835, 27525657, 29606347, 37148315]; NLRP2 (IntAct) [PMID 14681455, 25542835, 27525657, 29606347, 37148315]; NLRP7 (IntAct) [PMID 14681455, 25542835, 27525657, 29606347, 37148315]; OOEP (IntAct/CORUM) [PMID 14681455, 25542835, 27525657, 29606347, 37148315]; PADI6 (IntAct) [PMID 14681455, 25542835, 27525657, 29606347, 37148315]; TLE6 (IntAct/CORUM) [PMID 14681455, 25542835, 27525657, 29606347, 37148315].